Organism: Homo sapiens
Source: MSigDB 2026.2.Hs, GO biological process

Members (24):
- TRPV1 (transient receptor potential cation channel subfamily V member 1)
- ADORA1 (adenosine A1 receptor)
- SCN11A (sodium voltage-gated channel alpha subunit 11)
- ANO1 (anoctamin 1)
- NTRK1 (neurotrophic receptor tyrosine kinase 1)
- MMP24 (matrix metallopeptidase 24)
- HTR2A (5-hydroxytryptamine receptor 2A)
- TRPM8 (transient receptor potential cation channel subfamily M member 8)
- CARTPT (CART prepropeptide)
- TRPA1 (transient receptor potential cation channel subfamily A member 1)
- SCN9A (sodium voltage-gated channel alpha subunit 9)
- KCNK4 (potassium two pore domain channel subfamily K member 4)
- TAC4 (tachykinin precursor 4)
- GRM5 (glutamate metabotropic receptor 5)
- SCN10A (sodium voltage-gated channel alpha subunit 10)
- SCRN3 (secernin 3)
- PRDM12 (PR/SET domain 12)
- ADRA2A (adrenoceptor alpha 2A)
- CXCL12 (C-X-C motif chemokine ligand 12)
- NTSR1 (neurotensin receptor 1)
- TAC1 (tachykinin precursor 1)
- OPRK1 (opioid receptor kappa 1)
- GRIK2 (glutamate ionotropic receptor kainate type subunit 2)
- EPHB1 (EPH receptor B1)

Set: GOBP_SENSORY_PERCEPTION_OF_TEMPERATURE_STIMULUS
sensory perception of temperature stimulus
Exact source: GO:0050951
